Organism: Homo sapiens
Source: Human Reference Atlas ASCT+B tables
Organ: heart

Gene markers (7):
MYL2 TTN NPPA MYH7 FHL2 MYL4 MYL7

Cell type: cardiomyocyte, heart
Located in: cardiac muscle of right atrium; cardiac muscle tissue of interatrial septum; cardiac muscle of left atrium; left ventricle myocardium; cardiac muscle tissue of interventricular septum; right ventricle myocardium; moderator band
